Gene set: mitochondrial translation (GO:0032543)
Species: Danio rerio
Database: FishEnrichr library GO Biological Process 2018
Set type: genes annotated to a Gene Ontology biological process

Genes (24):
- mtrf1 (mitochondrial translational release factor 1)
- mrpl23 (mitochondrial ribosomal protein L23)
- mtif2 (mitochondrial translational initiation factor 2)
- gatb (glutamyl-tRNA amidotransferase subunit B)
- si:dkeyp-94h10
- mterf3 (mitochondrial transcription termination factor 3)
- mrpl16 (mitochondrial ribosomal protein L16)
- si:ch211-275j6
- gfm2 (GTP dependent ribosome recycling factor mitochondrial 2)
- mrpl47 (mitochondrial ribosomal protein L47)
- ptcd3 (pentatricopeptide repeat domain 3)
- iars2 (isoleucyl-tRNA synthetase 2, mitochondrial)
- tsfm (Ts translation elongation factor, mitochondrial)
- gfm1 (G elongation factor, mitochondrial 1)
- mrpl2 (mitochondrial ribosomal protein L2)
- rars2 (arginyl-tRNA synthetase 2, mitochondrial)
- mrps24 (mitochondrial ribosomal protein S24)
- tufm (Tu translation elongation factor, mitochondrial)
- mrps7 (mitochondrial ribosomal protein S7)
- lars2 (leucyl-tRNA synthetase 2, mitochondrial)
- hars (histidyl-tRNA synthetase)
- mrpl58 (mitochondrial ribosomal protein L58)
- mtrf1l (mitochondrial translational release factor 1-like)
- mtif3 (mitochondrial translational initiation factor 3)
